Gene list: Medullary Thymic Epithelial Cell Type 4
Species: Homo sapiens
Database: Enrichr library HuBMAP ASCTplusB augmented 2022
Set type: marker genes of a cell type
Resource: https://hubmapconsortium.github.io/ccf-asct-reporter/

Genes (110):
- ABCA8 (ATP binding cassette subfamily A member 8)
- AK4 (adenylate kinase 4)
- AKAP12 (A-kinase anchoring protein 12)
- ANXA1 (annexin A1)
- ANXA4 (annexin A4)
- APOC1 (apolipoprotein C1)
- APOE (apolipoprotein E)
- ASMTL (acetylserotonin O-methyltransferase like)
- BCAM (basal cell adhesion molecule (Lutheran blood group))
- BMX (BMX non-receptor tyrosine kinase)
- C1QTNF1 (C1q and TNF related 1)
- C1R (complement C1r)
- C1S (complement C1s)
- C7 (complement C7)
- CAVIN1 (caveolae associated protein 1)
- CCDC178 (coiled-coil domain containing 178)
- CCDC8 (coiled-coil domain containing 8 subunit of 3M complex)
- CD38 (CD38 molecule)
- CD63 (CD63 molecule)
- CD68 (CD68 molecule)
- CDK2AP1 (cyclin dependent kinase 2 associated protein 1)
- CEACAM16 (CEA cell adhesion molecule 16, tectorial membrane component)
- CFP (complement factor properdin)
- CLTCL1 (clathrin heavy chain like 1)
- CLU (clusterin)
- CNTNAP3P2 (CNTNAP3 pseudogene 2)
- COL16A1 (collagen type XVI alpha 1 chain)
- COL22A1 (collagen type XXII alpha 1 chain)
- CREG1 (cellular repressor of E1A stimulated genes 1)
- CST3 (cystatin C)
- CTD-2105E13.6
- CUEDC1 (CUE domain containing 1)
- DCN (decorin)
- DLL4 (delta like canonical Notch ligand 4)
- DLX5 (distal-less homeobox 5)
- DRAM1 (DNA damage regulated autophagy modulator 1)
- DSG4 (desmoglein 4)
- ENAH (ENAH actin regulator)
- EPCAM (epithelial cell adhesion molecule)
- ERBB2 (erb-b2 receptor tyrosine kinase 2)
- ESR2 (estrogen receptor 2)
- ETNK2 (ethanolamine kinase 2)
- EVI2A (ecotropic viral integration site 2A)
- FAM114A1 (family with sequence similarity 114 member A1)
- FAS (Fas cell surface death receptor)
- FBN1 (fibrillin 1)
- FCN2 (ficolin 2)
- FKBP9 (FKBP prolyl isomerase 9)
- FN1 (fibronectin 1)
- FOXI1 (forkhead box I1)
- GPLD1 (glycosylphosphatidylinositol specific phospholipase D1)
- GPNMB (glycoprotein nmb)
- HEPACAM2 (HEPACAM family member 2)
- HSPG2 (heparan sulfate proteoglycan 2)
- IFITM3 (interferon induced transmembrane protein 3)
- IL20RA (interleukin 20 receptor subunit alpha)
- IRAG2 (inositol 1,4,5-triphosphate receptor associated 2)
- JCAD (junctional cadherin 5 associated)
- KRT18 (keratin 18)
- KRT31 (keratin 31)
- KRT33A (keratin 33A)
- KRT35 (keratin 35)
- KRT38 (keratin 38)
- KRT8 (keratin 8)
- LAMA4 (laminin subunit alpha 4)
- LAMB1 (laminin subunit beta 1)
- LPA (lipoprotein(a))
- LRP1 (LDL receptor related protein 1)
- LYPD1 (LY6/PLAUR domain containing 1)
- MDK (midkine)
- MZB1 (marginal zone B and B1 cell specific protein)
- NBL1 (NBL1, DAN family BMP antagonist)
- NECTIN2 (nectin cell adhesion molecule 2)
- NEUROG1 (neurogenin 1)
- NPY1R (neuropeptide Y receptor Y1)
- NYNRIN (NYN domain and retroviral integrase containing)
- OTOGL (otogelin like)
- PALM (paralemmin)
- PARD6G (par-6 family cell polarity regulator gamma)
- PHLDB2 (pleckstrin homology like domain family B member 2)
- PKD2L1 (polycystin 2 like 1, transient receptor potential cation channel)
- PLS3 (plastin 3)
- PLTP (phospholipid transfer protein)
- RASSF6 (Ras association domain family member 6)
- REN (renin)
- RGL1 (ral guanine nucleotide dissociation stimulator like 1)
- SERPINH1 (serpin family H member 1)
- SH3BGRL2 (SH3 domain binding glutamate rich protein like 2)
- SLAMF1 (signaling lymphocytic activation molecule family member 1)
- SOWAHC (sosondowah ankyrin repeat domain family member C)
- SPARC (secreted protein acidic and cysteine rich)
- SPIRE1 (spire type actin nucleation factor 1)
- STOM (stomatin)
- SVEP1 (sushi, von Willebrand factor type A, EGF and pentraxin domain containing 1)
- TENM4 (teneurin transmembrane protein 4)
- TGM2 (transglutaminase 2)
- TLL1 (tolloid like 1)
- TMTC1 (transmembrane O-mannosyltransferase targeting cadherins 1)
- TMTC2 (transmembrane O-mannosyltransferase targeting cadherins 2)
- TNC (tenascin C)
- TNS2 (tensin 2)
- TOP6BL (TOP6B like initiator of meiotic double strand breaks)
- TRIM43 (tripartite motif containing 43)
- TRIM43B (tripartite motif containing 43B)
- TUSC1 (tumor suppressor candidate 1)
- UACA (uveal autoantigen with coiled-coil domains and ankyrin repeats)
- UGT1A8 (UDP glucuronosyltransferase family 1 member A8)
- UMOD (uromodulin)
- VCAN (versican)
- WWTR1 (WW domain containing transcription regulator 1)
